Organism: Homo sapiens
Source: ChEA3, ARCHS4 co-expression library
Content: the 300 genes whose expression follows the factor's most closely across public RNA-seq samples

Co-expressed genes (300):
TUBA1A, MAP1B, NREP, FZD3, MAP6, NOVA1, TUBB2B, WSB1, DCC, STMN2, GAP43, TTC3, CDH2, MAP2, DPYSL5, TMSB15A, STMN4, TMEM35A, NCAM1, CRMP1, MSANTD3-TMEFF1, RBFOX2, INA, ELAVL4, ST8SIA2,
ZNF521, RUFY3, GPC2, MLLT11, STMN1, MAGED4B, TCAF1, ATAT1, ZNF608, SLC17A6, AUTS2, FNBP1L, KIF5C, TCEAL7, SOX11, SKIDA1, UCHL1, KIAA0408, ISLR2, GLI3, CSRNP3, ABI2, CBX5, DPYSL2, ZNF618,
ZC2HC1A, UBE2E3, TENM4, ADGRL3, CNTNAP2, CELF4, TUBB3, SDK2, MEX3A, GSTA4, PHF21B, CCDC184, DMRTA2, PBX1, STOX2, MARCKS, GNG3, ZFHX2, LRRC49, GDAP1L1, SOX4, POU3F3, TRIM36, ZNF532, NDN,
DPYSL4, CTNNA2, NR2F1, FIGN, KIAA1549, LHX2, TPBG, SOBP, CELF5, MARCHF6, ELAVL2, POU3F2, ZNF738, DDAH2, BAZ2B, IL17RD, TAGLN3, CEP170, MYEF2, GPM6A, ENAH, EPHA7, CLASP2, TMEM169, GREB1L,
PAK3, SANBR, WNK3, PGM2L1, IFT81, ZIC4, LHX5, RNFT2, LRRN3, CXADR, PKIA, MAGED4, DACH1, PTPRD, MAGED1, KIF1B, EFNA5, ELAVL3, RCN2, SCN3A, CCDC112, ATCAY, JAKMIP2, ZIC2, CADM1,
DYNC1I2, GTF2IP1, LSAMP, GDF11, MATCAP1, DRAXIN, FAM229B, MID1, LMX1A, DPYSL3, NOVA2, MAPK10, XKR4, FAM13C, CDON, KIF21A, SLC35F1, APC2, ARK2C, ARL3, SBK1, MORN4, FOXG1, JPT1, HDAC2,
PCDHB2, DCX, FAM227A, KIDINS220, CXXC4, CCNI, GPR149, TP53BP1, GPR173, H3-3A, PTPRO, TMSB15B, ASXL3, CPT1C, FEZF1, CNIH2, TIA1, FXYD6, CSRP2, TUT4, TRIM2, CHD7, TOX3, PGAP1, OTX1,
MYT1, SYT11, SEPTIN3, SRGAP3, TUBB2A, LEMD1, ANXA11, RTN1, BLCAP, GPR137C, TLE4, LRCH2, ZNF292, BASP1, KIF3A, IRGQ, NLGN1, NSG1, NAV1, NKAIN1, PBX3, AKAP9, VAMP8, SLITRK1, RUFY2,
PFN1, DAAM1, BEX1, ZNF423, CEP41, TMEM200C, DYNLT2B, EBF3, MAGI2, MPP3, DNER, WDR1, NME7, PAK5, NBEA, MARCKSL1, FEZ1, PCBP4, ACVR2A, ZIC1, EFR3B, NALF1, KLHDC8B, KCNT2, VANGL2,
NPAS3, CCDC88A, MPPED2, MAPT, PIK3R3, TNRC6C, KDM5B, TRH, POU3F4, PPP1R9A, EPHB1, NIPSNAP1, ENO2, FSD1L, AMPH, MPDZ, EFS, CCDC90B, EPHA3, ANK3, TUBB, IGDCC4, OAZ1, MACROH2A2, MAB21L3,
BOC, CNTFR, BEX4, TRO, COL4A6, PPFIA2, ZNF462, PRR13, FAXC, SCN3B, MAGI1, NHLH2, SVBP, BPTF, ZSCAN18, TAGLN2, SRP14, PAFAH1B3, EPHB2, NINL, CELF3, TNRC6B, PNMA8A, LIX1, BRSK2,
SLC16A2, PHIP, SLC4A8, LUC7L3, DOCK7, PYGO1, TNKS, RUNX1T1, ZFP90, ACVR2B, FUT9, AKAP6, ZNF197, UNCX, RND2, PFN2, BEND5, RPAIN, XPR1, GPR161, PTPRG, CTNND2, SPAG9, WNT2B, DNAJC18

Transcription factor: ZFHX4 (zinc finger homeobox 4)
